miR-448 (seed UGCAUAU)
Homo sapiens, TargetScanHuman 8.0

Members: hsa-miR-448 UUGCAUAUGUAGGAUGUCCCAU

Method: default predictions from seed matches in 3' UTRs; a lower score predicts stronger repression

Cumulative weighted context++ score -0.4 or lower (27):
BCL2, DOC2A, FAM168B, FBXO33, GEM, GPHN, KANK4, KCNA4, KCTD9, KLF5, LRRC57, MPC1, PIP4P2, PTBP1, PTF1A, RAB12, RAB7A, RHEBL1, SGPP1, SPRY2, TBC1D19, TBXT, TCEAL1, TMSB4X, UBE2W,
VASH2, WRNIP1

Score from -0.4 to -0.2 (110):
- ABLIM3 (actin binding LIM protein family member 3)
- AC022498.1
- ACSL6 (acyl-CoA synthetase long chain family member 6)
- ADO (2-aminoethanethiol dioxygenase)
- AL590483.1
- ALDH3A2 (aldehyde dehydrogenase 3 family member A2)
- ANKRD13C (ankyrin repeat domain 13C)
- ANKRD29 (ankyrin repeat domain 29)
- ANO8 (anoctamin 8)
- AZIN1 (antizyme inhibitor 1)
- B3GAT2 (beta-1,3-glucuronyltransferase 2)
- BMAL1 (basic helix-loop-helix ARNT like 1)
- BNIP2 (BCL2 interacting protein 2)
- BPNT2 (3'(2'), 5'-bisphosphate nucleotidase 2)
- BRINP1 (BMP/retinoic acid inducible neural specific 1)
- BTAF1 (B-TFIID TATA-box binding protein associated factor 1)
- BTG3 (BTG anti-proliferation factor 3)
- C11orf87 (chromosome 11 open reading frame 87)
- C21orf91 (chromosome 21 open reading frame 91)
- CADM2 (cell adhesion molecule 2)
- CALM2 (calmodulin 2)
- CAP1 (cyclase associated actin cytoskeleton regulatory protein 1)
- CCDC144A (coiled-coil domain containing 144A)
- CLDN18 (claudin 18)
- CPEB2 (cytoplasmic polyadenylation element binding protein 2)
- CTTN (cortactin)
- CYSLTR1 (cysteinyl leukotriene receptor 1)
- DACT1 (dishevelled binding antagonist of beta catenin 1)
- DCC (DCC netrin 1 receptor)
- DLL4 (delta like canonical Notch ligand 4)
- DPP4 (dipeptidyl peptidase 4)
- ELOC (elongin C)
- FERMT2 (FERM domain containing kindlin 2)
- FNBP4 (formin binding protein 4)
- FXR1 (FMR1 autosomal homolog 1)
- GABRB2 (gamma-aminobutyric acid type A receptor subunit beta2)
- GLCE (glucuronic acid epimerase)
- GNAI1 (G protein subunit alpha i1)
- GRHL3 (grainyhead like transcription factor 3)
- HCFC2 (host cell factor C2)
- HECTD2 (HECT domain E3 ubiquitin protein ligase 2)
- HOXA11 (homeobox A11)
- HOXC12 (homeobox C12)
- ING2 (inhibitor of growth family member 2)
- IPO7 (importin 7)
- IRS2 (insulin receptor substrate 2)
- ITM2B (integral membrane protein 2B)
- KCNH7 (potassium voltage-gated channel subfamily H member 7)
- KCNMB2 (potassium calcium-activated channel subfamily M regulatory beta subunit 2)
- KCNQ4 (potassium voltage-gated channel subfamily Q member 4)
- KIF7 (kinesin family member 7)
- KLHL5 (kelch like family member 5)
- KPNA5 (karyopherin subunit alpha 5)
- LEPROTL1 (leptin receptor overlapping transcript like 1)
- LIMS1 (LIM zinc finger domain containing 1)
- LIN54 (lin-54 DREAM MuvB core complex component)
- MAP3K7 (mitogen-activated protein kinase kinase kinase 7)
- MEF2C (myocyte enhancer factor 2C)
- MFHAS1 (multifunctional ROCO family signaling regulator 1)
- MPPED2 (metallophosphoesterase domain containing 2)
- MTRF1L (mitochondrial translation release factor 1 like)
- MYH3 (myosin heavy chain 3)
- N4BP2L2 (NEDD4 binding protein 2 like 2)
- NBEA (neurobeachin)
- NECTIN3 (nectin cell adhesion molecule 3)
- NRG3 (neuregulin 3)
- NTF3 (neurotrophin 3)
- OTX2 (orthodenticle homeobox 2)
- OXR1 (oxidation resistance 1)
- PANK1 (pantothenate kinase 1)
- PAXBP1 (PAX3 and PAX7 binding protein 1)
- PCDH8 (protocadherin 8)
- PFN2 (profilin 2)
- PHF3 (PHD finger protein 3)
- PIGV (phosphatidylinositol glycan anchor biosynthesis class V)
- PPP4R2 (protein phosphatase 4 regulatory subunit 2)
- PURA (purine rich element binding protein A)
- RAB2B (RAB2B, member RAS oncogene family)
- RASGRP1 (RAS guanyl releasing protein 1)
- RBBP7 (RB binding protein 7, chromatin remodeling factor)
- RCOR1 (REST corepressor 1)
- REST (RE1 silencing transcription factor)
- RP11-770J1.4
- RPL36A-HNRNPH2 (RPL36A-HNRNPH2 readthrough)
- SEMA3A (semaphorin 3A)
- SLC5A7 (solute carrier family 5 member 7)
- SOCS5 (suppressor of cytokine signaling 5)
- SPESP1 (sperm equatorial segment protein 1)
- SPOPL (speckle type BTB/POZ protein like)
- SPRED1 (sprouty related EVH1 domain containing 1)
- STIMATE (STIM activating enhancer)
- STK4 (serine/threonine kinase 4)
- STT3A (STT3 oligosaccharyltransferase complex catalytic subunit A)
- SUMO2 (small ubiquitin like modifier 2)
- SYDE1 (synapse defective Rho GTPase activating protein 1)
- SYN1 (synapsin I)
- SYT4 (synaptotagmin 4)
- TBPL1 (TATA-box binding protein like 1)
- TBX3 (T-box transcription factor 3)
- TEK (TEK receptor tyrosine kinase)
- TLR4 (toll like receptor 4)
- TMEM64 (transmembrane protein 64)
- USP6 (ubiquitin specific peptidase 6)
- VEZF1 (vascular endothelial zinc finger 1)
- WWP1 (WW domain containing E3 ubiquitin protein ligase 1)
- XYLT2 (xylosyltransferase 2)
- ZDHHC20 (zDHHC palmitoyltransferase 20)
- ZFP37 (ZFP37 zinc finger protein)
- ZNF366 (zinc finger protein 366)
- ZNF521 (zinc finger protein 521)

Score weaker than -0.2, or not scored (549):
ABAT, ABHD13, ABRAXAS1, AC012123.1, ACAP3, ACOT13, ACTN4, ACVR1B, ACVR1C, ACVR2A, ADAM19, ADAMTS8, ADAT2, ADD1, ADGRA2, AEBP2, AGO1, AGO3, AIDA, AKT3, ALG14, AMMECR1, AMOT, ANK1, ANK3,
ANKRD33B, ANKRD50, ANKRD52, AP5M1, APBB2, APC, APPBP2, ARFGEF3, ARHGEF40, ARHGEF6, ARIH1, ARL5B, ARMC8, ARNT, ASB7, ATAD2B, ATP11A, ATP2B2, ATP2C1, ATXN1L, AUTS2, AZI2, AZIN2, BACH2, BAG4,
BEND4, BNC2, BPTF, BRD4, BRMS1L, BSN, BTBD7, C17orf75, C1GALT1C1, C6orf120, C8orf44-SGK3, C9orf40, CA5B, CABP7, CACNA1C, CACNA1D, CALN1, CAPN15, CAPRIN1, CBX5, CCDC50, CCND2, CCNT1, CCSER2, CDH10,
CDH4, CDH6, CDK19, CDYL2, CELF6, CEP15, CEP97, CFL2, CHD7, CHRM2, CHUK, CIB2, CIC, CILK1, CKAP4, CLCN5, CNTN4, CNTN5, CNTNAP1, CPSF2, CRBN, CRNKL1, CRTC1, CYTH3, DAAM1,
DAB2, DAGLA, DARS1, DCAF5, DCLK1, DCP2, DDIT4, DDX6, DESI2, DEXI, DLGAP4, DMD, DNAJB4, DOCK9, DOT1L, DPY19L1, DSE, DTNA, DTX3, DTX4, DUSP3, DVL3, DYRK2, E2F3, EBF1,
EBPL, EEF2K, EEIG1, EFHD2, EFNA3, EIF4E3, ELF2, ELK4, ELL2, EPHA4, EPHB2, ERI2, ERO1B, ETNK1, ETV1, FAF1, FAM124A, FAM133B, FAM168A, FAM177A1, FAT3, FAXC, FBXL4, FBXO28, FBXO45,
FHIP2A, FLRT2, FOXJ3, FOXO3, FRMD5, FRS2, FURIN, FZD3, GAB1, GABRA4, GABRB3, GALNT3, GAN, GATAD2A, GDF6, GFPT2, GJA9, GJD2, GMEB1, GPAT4, GPC6, GPCPD1, GPR37, GPR4, GRID2,
GRIK2, GRIK3, GRIK4, GUCY1A2, H3-3B, HAPLN1, HCN1, HDLBP, HECW1, HECW2, HEY2, HIF1A, HIPK2, HMCES, HNRNPK, HOMER1, HOXC8, HS3ST3A1, HSDL2, HTR1F, IFFO2, IGF1R, IGFBP3, IGLON5, IGSF10,
IKZF1, ILRUN, INA, INO80D, IQCK, ITPRIPL2, JAK1, JAKMIP3, JOSD1, JPH3, KATNIP, KCNA6, KCNB1, KCNC3, KCNC4, KCND1, KCNK10, KCNK12, KCNK3, KCNQ3, KCTD16, KDM2B, KDM5A, KDM5C, KDM7A,
KDSR, KIAA1549, KIF2A, KLF13, KLF3, KLF7, KLHL28, KLHL3, KMT2D, KMT5B, KPNA3, KPNA4, KRAS, KREMEN1, LAMC1, LDLRAD4, LHX1, LIPC, LITAF, LNPEP, LPP, LYRM2, MAP2K6, MAPK1IP1L, MAPRE2,
MARCHF9, MBD6, MBNL2, MBNL3, MBTD1, MDN1, ME1, MED13L, MFN1, MIMS2, MIOS, MITF, MKNK2, MON2, MOSPD1, MSI2, MTDH, MTF1, MTMR12, MYCBP, MYCL, MYEF2, MYLK3, MYO5A, NAA50,
NAPG, NAV1, NCAM2, NDST4, NDUFB9, NEBL, NEK9, NEUROD2, NEUROD4, NEXMIF, NFASC, NFATC2, NFATC3, NFE2L3, NFIA, NFIC, NFYA, NHSL3, NLGN1, NMNAT2, NMT2, NOL4L, NPAS3, NR4A3, NT5DC1,
NUDT4, NUFIP1, OMD, ORC4, ORC6, OSMR, OTUD4, OTUD7A, OTUD7B, PALM2AKAP2, PAM, PANK3, PAPPA, PAQR3, PAX2, PBXIP1, PCDHGA1, PCDHGA10, PCDHGA11, PCDHGA12, PCDHGA2, PCDHGA3, PCDHGA4, PCDHGA5, PCDHGA6,
PCDHGA7, PCDHGA8, PCDHGA9, PCDHGB1, PCDHGB2, PCDHGB3, PCDHGB4, PCDHGB6, PCDHGB7, PCDHGC3, PCDHGC4, PCDHGC5, PDE10A, PDE4D, PDE7A, PDP1, PDP2, PDS5A, PELI1, PEX5L, PHF21A, PHF7, PHKB, PIANP, PIGA,
PIK3R1, PKHD1, PKIB, PKNOX2, PLCE1, PLEKHA3, PLEKHA6, PLEKHM1, POU6F2, PPIL2, PPP1R12B, PPP6C, PRDM16, PRKAB2, PRKAR2B, PRKG1, PROX1, PRRC1, PSD3, PSMA5, PTGFRN, PTPN3, PTPRE, PXDN, PXMP4,
QTMAN, RAB11FIP2, RAB21, RAB5B, RAD51D, RAD51L3-RFFL, RAD54L2, RAI14, RALGPS2, RANBP2, RAP2B, RAP2C, RAPGEF4, RASA1, RASGRF2, RAVER2, RBAK, RBBP5, RBM26, RBM7, RFFL, RGS17, RGS7BP, RHOU, RICTOR,
RIMKLA, RNF144A, RNF19A, RNF217, RNF26, ROBO2, ROCK1, ROR1, RORB, RP11-1055B8.7, RP2, RPL22, RPS6, RPS6KA5, RTN4RL1, SAMD12, SAR1B, SATB1, SBNO2, SCML2, SCN4B, SCN5A, SCRT2, SEL1L3, SEMA4F,
SEMA4G, SENP7, SERBP1, SERTAD2, SESTD1, SGIP1, SGK3, SGMS2, SH2B3, SH3BP4, SH3KBP1, SIGMAR1, SIM1, SIRT1, SKI, SKIC3, SLAIN2, SLC16A7, SLC25A12, SLC26A4, SLC44A1, SLC4A4, SLC7A14, SLCO5A1, SMARCD2,
SMURF1, SNPH, SNTB2, SORL1, SOST, SOX6, SP3, SP8, SPEN, SPHK2, SPTBN4, SRSF10, SS18, SSBP3, ST8SIA4, STEAP2, STRN, STXBP5L, SUGT1, SUN2, SUSD6, SYNCRIP, SYT10, SYT9, TACC1,
TAOK1, TBC1D30, TBR1, TBX2, TCF4, TENM1, TESK2, TGFBR2, THAP2, TLCD4, TMEM151B, TMEM170B, TMX1, TNFAIP3, TP53INP2, TPCN1, TRHDE, TSC22D1, TTC28, TTYH3, TXLNG, TYRP1, UBE2G1, UBE2J1, UBE2K,
UBE2Z, UBFD1, UBN2, UBQLN2, UBR7, UNC5A, UNC5C, UNKL, UPP2, USF3, USP31, USP36, USP44, USP49, USP9X, VAMP2, VAMP4, VCL, VLDLR, WDR17, WNK3, XKR4, XKR7, XYLT1, YIPF2,
YTHDC1, ZBTB10, ZBTB20, ZBTB26, ZBTB34, ZBTB43, ZBTB7A, ZBTB7B, ZC3H12C, ZCCHC14, ZDHHC1, ZDHHC2, ZDHHC23, ZEB2, ZMIZ1, ZNF644, ZNF652, ZNF654, ZNF703, ZNF704, ZNF793, ZNHIT6, ZNRF2, ZZEF1
